Organism: Pseudomonas aeruginosa PAO1
Source: Gene Ontology annotations
Aspect: molecular function
Evidence codes: IEA electronic annotation

Genes annotated directly (1):
- ampG (AmpG protein): enables, IEA

GO term: acetyl-CoA transmembrane transporter activity
Enables the transfer of acetyl-CoA from one side of a membrane to the other. Acetyl-CoA is a derivative of coenzyme A in which the sulfhydryl group is acetylated; it is a metabolite derived from several pathways (e.g. glycolysis, fatty acid oxidation, amino-acid catabolism) and is further metabolized by the tricarboxylic acid cycle. It is a key intermediate in lipid and terpenoid biosynthesis.
Identifier: GO:0008521
Parent terms: is a organophosphate ester transmembrane transporter activity; is a nucleobase-containing compound transmembrane transporter activity; is a sulfur compound transmembrane transporter activity
